ethyl 7-methoxy-2-oxo-2H-chromene-3-carboxylate
Homo sapiens, DSigDB

Evidence: ChEMBL activity

Targets (1):
- GAA (alpha glucosidase): Potency 31622.8 nM
